# ISL1 (ISL LIM homeobox 1)

Organism: Homo sapiens
Source: ChEA3 tissue library, breast
Content: genes co-expressed with the factor in samples of this tissue

Co-expressed genes (300):
ACTN4P1 CPXCR1 RP11-60C6.5 PSMA8 PHLDB3 HCG19P AC079325.5 RP11-104D21.1 AC097359.2 AC009892.5 IGHVII-51-2 RP11-524L6.3 RP11-101E5.2 CTB-83J4.3 VN1R34P CEACAMP1 RPL7L1P7 RP11-529O20.2 ARAFP1 MTCL1P1 RP11-750I4.2 DUSP12P1 LINC00265-3P CTC-459F4.7 SLC2AXP1
RP11-109N23.1 MLN SPATA31A6 SSU72L3 RP11-107P7.2 RFPL4AP5 AC024082.3 EIF4E2P1 TFAP2E IL17A RP11-467P22.5 NUTF2P2 RP11-612J15.3 POLD2P1 CRYGA OR4B2P SLC25A1P3 SMIM23 CDRT15P5 ACP7 AC007253.1 RP13-225O21.5 RP11-346J10.2 RP11-656A10.1 RP11-61D1.3
ARHGAP9 CTD-2230M5.3 TRBV5-8 CCNL2P1 CER1 ELOCP23 KRT16P1 CENPVL3 UBL5P3 KRTAP13-5P RP11-149P14.1 OR4C15 EIF4BP1 CTB-47B8.5 CTD-2526L21.2 OR4A13P AC004953.1 RP11-419N10.5 AL591704.9 BRD7P5 AKAP14 AC008984.5 TRBV12-2 RPSAP6 RTL3
CST8 UTF1 EEF1GP6 NOS2P2 SSU72L4 RP11-448N11.1 FERD3L CTC-457E21.4 OR2A15P RP3-388M5.8 TPMTP4 GOLGA8UP FAM86GP RP11-82K18.2 AC105052.1 RP11-713P14.1 RP11-455J15.1 RP11-40H20.5 RP11-983C2.1 FOXS1 OR1AA1P PRSS44P OR52E3P INCA1 DEFA11P
OR4F8P HMGN2P41 DEFB135 RP11-7G12.2 ANKRD34B GOLGA8G INSYN2B GUSBP8 CTB-52I2.3 RP11-109N23.6 UNC93A SLAMF6P1 NUTF2P6 POLR2J2 OR10G9 RP11-524L6.2 MRPL51P2 RP11-185N2.1 CTC-457E21.5 RPL7P52 RP11-241N4.2 RBMX2P1 RPL21P8 RP11-493E3.2 RPL7P61
VN1R8P RP11-98L5.4 RP11-25J3.2 GS1-466O4.5 OR2J4P RP11-169D4.3 RP11-701B6.1 KLF8P1 AC083760.1 RPS10P21 TTC24 GOLGA8F RP11-341A11.3 XIRP1 DEFB108C RBMXP2 RP11-1259L22.2 BIN2P2 RP11-327P2.7 XXBAC-BPGBPG34I8.1 OR4C16 IGHV8-51-1 CTRC OR5AO1P PPP1R2C
NAT8 ARL2BPP4 RPL7P40 CH17-60O17.1 RP11-795H16.2 RP5-890O15.3 KRT16P3 ATP5PBP2 RP11-123M21.2 RP11-229P13.27 NPM1P28 KRT18P60 SLC25A1P1 RP11-45P15.2 RP11-451H23.2 DACH2 RPS15AP34 HMGB1P48 IFNA17 HNRNPA1P45 RP11-588H23.5 HNRNPA3P13 ZNF771 ZNF733P AC093698.1
RP11-136I13.2 MTND1P22 NTF6G RP11-476B13.2 RP11-272L13.2 FAM187B RP5-849H19.2 AC005477.1 SPATA31A7 SENP3 RETREG2 IFNL3P1 HCFC2P1 BCO1 LCORL RP11-684B2.5 GRM5 CXXC1P1 CTD-3116E22.6 FOXN1 ADAM20 SAP18P1 LPA HEXIM1 KRT8P1
ARRB2 CTD-2331H12.5 CTD-2026D20.3 ELK1 RP11-479F13.1 RPLP0P11 RP11-429H5.1 AC092835.2 SPDYE7P RP11-134L4.2 IGHV3-52 RP11-101E19.7 RP11-346J10.3 RP11-144A16.3 CTD-2021A8.3 DCDC2C PRAMEF27 VN1R9P OR11K1P RP3-432I18.1 RP4-597N16.1 CACNA1S LY6G5C RP11-132J14.3 HIGD1AP4
OPRL1 KCNG1 ATP5MGP4 TIMP4 PAICSP5 IGHV3-50 RP11-355K23B.1 KNDC1 RP11-347H15.1 TCL1B RP11-290L7.5 RP11-380N8.6 RP11-74D3.2 RP11-706C16.13 POP4 RP1-232L24.2 PRSS45P OR1L4 HNRNPCP3 RP11-560O20.1 RP11-1152B5.1 RP11-107P7.6 ALAS1 APLNR SLC25A5P6
JUND TLCD5 UNC93B4 LL0XNC01-39B3.1 CTD-2325K12.1 RP11-736G13.2 RP11-744K17.3 FAM86LP LBX2 PRSS42P HCG27 CGB3 AC011290.5 CTC-235G5.2 TMPRSS11BNL IGHV3OR16-13 CTD-2313N18.8 EMX1 RPL21P126 VWA2 TRBV7-8 RP11-296L22.7 RP11-483E23.4 OR2A12 RP11-864J10.2
RP11-139F4.2 TUBB4BP7 C2orf69P4 DUSP15 SLC30A3 SPANXN3 PNPT1P1 GIP CALHM5 MRPS21P7 TRIM77BP RP11-133K1.1 RP1-272E8.2 OR2AI1P TRBV10-1 IMMP1LP1 TRIM75 RP11-515E23.1 GPR19 OR51H2P DUX4L45 KRTAP4-6 RP11-526D8.7 KIF26B TUB
